Disease: Lattice Corneal Dystrophy, Type IIIA
Species: Rattus norvegicus
Database: Rat Genome Database disease ontology annotations
Identifier: DOID:9006242
Synonyms: CDL3A; lattice corneal dystrophy type 3A
Parent terms: is a lattice corneal dystrophy
Evidence codes: ISO sequence orthology

Genes annotated directly (1):
- Tgfbi (transforming growth factor, beta induced): ISO from CTD; ISO from OMIM; ISO from ClinVar PMID:10832717
